Organism: Caenorhabditis elegans
Source: Gene Ontology annotations
Aspect: biological process
Evidence codes: IPI physical interaction

Genes annotated directly (2):
- wdr-20 (WD repeat-containing protein 20 homolog;WD_REPEATS_REGION domain-containing protein): involved in, IPI with wdr-48 (has input usp-46) PMID:24356955
- wdr-48 (WD repeat-containing protein 48 homolog): involved in, IPI with wdr-20 (has input usp-46) PMID:24356955

GO term: positive regulation of protein deubiquitination
Any process that activates or increases the frequency, rate or extent of protein deubiquitination.
Identifier: GO:1903003
Synonyms: positive regulation of deubiquitination; positive regulation of protein deubiquitinylation; positive regulation of protein deubiquitylation; up regulation of deubiquitination; up regulation of protein deubiquitination; up regulation of protein deubiquitinylation
Parent terms: is a regulation of protein deubiquitination; is a positive regulation of protein modification by small protein conjugation or removal
Regulates: positively regulates protein deubiquitination
